GO term: regulation of dopamine uptake involved in synaptic transmission
Species: Gallus gallus
Database: Gene Ontology annotations
Description: Any process that modulates the frequency, rate or extent of the directed movement of the catecholamine neurotransmitter dopamine into a cell.
Identifier: GO:0051584
Synonyms: regulation of dopamine import involved in synaptic transmission
Parent terms: is a regulation of neurotransmitter uptake
Regulates: regulates dopamine uptake involved in synaptic transmission
Aspect: biological process
Evidence codes: IEA electronic annotation

Genes annotated directly (2):
- GDNF (glial cell derived neurotrophic factor): involved in, IEA
- TOR1A (torsin family 1 member A): involved in, IEA
